Organism: Homo sapiens
Source: Alliance of Genome Resources disease annotations
Evidence codes: IAGP association of genotype and phenotype; IEA electronic annotation

Associated genes (3):
- LMNA (lamin A/C): implicated via orthology, IEA based on LamC (Dme), Lmna (Mmu) | implicated, IAGP PMID:24508248; IAGP
- LMNB1 (lamin B1): implicated via orthology, IEA based on LamC (Dme)
- LMNB2 (lamin B2): implicated via orthology, IEA based on LamC (Dme)

Disease: congenital muscular dystrophy due to LMNA mutation
A congenital muscular dystrophy characterized by autosomal dominant inheritance that has material basis in heterozygous mutation in the LMNA gene on chromosome 1q22.
Identifier: DOID:0110640
Synonyms: congenital muscular dystrophy LMNA-related; L-CMD; Mdcl
Parent terms: is a congenital muscular dystrophy; is a autosomal dominant disease; is a Laminopathies
